Gene set: CS-2123B (SRC)
Species: Homo sapiens
Database: Harmonizome dataset NURSA Protein Complexes
Set type: protein complex
Association: protein-protein complex associations by identification of protein in complex recovered using IP-MS
Measurement: protein complex by immuno-precipitation followed by mass spectrometry

Genes (70):
- ACADSB (acyl-CoA dehydrogenase short/branched chain)
- ACTG1 (actin gamma 1)
- AIFM1 (apoptosis inducing factor mitochondria associated 1)
- ALYREF (Aly/REF export factor)
- CCAR2 (cell cycle and apoptosis regulator 2)
- CCT3 (chaperonin containing TCP1 subunit 3)
- CLCN5 (Cl-/H+ antiporter 5)
- DCD (dermcidin)
- DDB1 (damage specific DNA binding protein 1)
- DDX39A (DExD-box helicase 39A)
- DDX5 (DEAD-box helicase 5)
- DDX56 (DEAD-box helicase 56)
- DSG1 (desmoglein 1)
- EEF1A1 (eukaryotic translation elongation factor 1 alpha 1)
- EIF4A1 (eukaryotic translation initiation factor 4A1)
- ELF1 (E74 like ETS transcription factor 1)
- EXOSC2 (exosome component 2)
- EXOSC9 (exosome component 9)
- FLNA (filamin A)
- GTF2I (general transcription factor IIi)
- HK2 (hexokinase 2)
- HNRNPK (heterogeneous nuclear ribonucleoprotein K)
- HNRNPU (heterogeneous nuclear ribonucleoprotein U)
- HRNR (hornerin)
- HSDL1 (hydroxysteroid dehydrogenase like 1)
- HSP90AB1 (heat shock protein 90 alpha family class B member 1)
- HSPA1L (heat shock protein family A (Hsp70) member 1 like)
- HSPA5 (heat shock protein family A (Hsp70) member 5)
- HSPA8 (heat shock protein family A (Hsp70) member 8)
- HTRA2 (HtrA serine peptidase 2)
- JUP (junction plakoglobin)
- KIF3B (kinesin family member 3B)
- KPNB1 (karyopherin subunit beta 1)
- LMNA (lamin A/C)
- LPIN2 (lipin 2)
- MAD1L1 (mitotic arrest deficient 1 like 1)
- MAD2L1 (mitotic arrest deficient 2 like 1)
- MATR3 (matrin 3)
- METTL3 (methyltransferase 3, N6-adenosine-methyltransferase complex catalytic subunit)
- MKI67 (marker of proliferation Ki-67)
- MTM1 (myotubularin 1)
- MYH11 (myosin heavy chain 11)
- MYL6 (myosin light chain 6)
- NDST3 (N-deacetylase and N-sulfotransferase 3)
- NPM1 (nucleophosmin 1)
- NUCLEOLIN (nucleolin multifunctional protein)
- NUMA1 (nuclear mitotic apparatus protein 1)
- PCBP2 (poly(rC) binding protein 2)
- PIAS2 (protein inhibitor of activated STAT 2)
- PRPF19 (pre-mRNA processing factor 19)
- PRUNE2 (prune homolog 2 with BCH domain)
- PTBP3 (polypyrimidine tract binding protein 3)
- RACGAP1 (Rac GTPase activating protein 1)
- RBBP4 (RB binding protein 4, chromatin remodeling factor)
- ROPN1B (rhophilin associated tail protein 1B)
- RPAP1 (RNA polymerase II associated protein 1)
- RPL13 (ribosomal protein L13)
- RPLP2 (ribosomal protein lateral stalk subunit P2)
- RPS19 (ribosomal protein S19)
- SPAG9 (sperm associated antigen 9)
- TNPO2 (transportin 2)
- TOP2A (DNA topoisomerase II alpha)
- TOP2B (DNA topoisomerase II beta)
- TRIP13 (thyroid hormone receptor interactor 13)
- TUBA1C (tubulin alpha 1c)
- TUBB (tubulin beta class I)
- TUBB4B (tubulin beta 4B class IVb)
- UBQLN1 (ubiquilin 1)
- VIM (vimentin)
- WDR47 (WD repeat domain 47)
